# cardiac muscle tissue development (GO:0048738)

Organism: Rattus norvegicus
Source: miEAA, GO Annotations indirect mature

microRNAs (15):
rno-miR-1-3p rno-miR-124-3p rno-miR-132-3p rno-miR-144-3p rno-miR-21-3p rno-miR-21-5p rno-miR-212-3p rno-miR-216a-5p rno-miR-26a-5p rno-miR-26b-5p rno-miR-29b-3p rno-miR-30b-5p rno-miR-351-5p rno-miR-494-3p rno-miR-99a-5p
